# Vesicular Stomatitis

Organism: Homo sapiens
Source: Rat Genome Database disease ontology annotations
Evidence codes: EXP inferred from experiment; ISO sequence orthology

A viral disease caused by at least two distinct species (serotypes) in the VESICULOVIRUS genus: VESICULAR STOMATITIS INDIANA VIRUS and VESICULAR STOMATITIS NEW JERSEY VIRUS. It is characterized by vesicular eruptions on the ORAL MUCOSA in cattle, horses, pigs, and other animals. In humans, vesicular stomatitis causes an acute influenza-like illness.

Genes annotated directly (3):
- STAT2 (signal transducer and activator of transcription 2): exacerbates, ISO PMID:32759968
- RIPK3 (receptor interacting serine/threonine kinase 3): ameliorates, ISO PMID:25326752
- EHMT2 (euchromatic histone lysine methyltransferase 2): EXP from CTD PMID:26418342

Identifier: DOID:9004379
Synonyms: Vesicular Stomatitides
Parent terms: is a Animal Diseases; is a Rhabdoviridae Infections; is a stomatitis
